microRNA set: Fam122b
Species: Mus musculus
Database: miEAA, miRTarBase mature

microRNAs (6):
- mmu-miR-181b-5p
- mmu-miR-5101
- mmu-miR-181a-5p
- mmu-miR-181c-5p
- mmu-miR-5098
- mmu-miR-181d-5p
